# NONHSAG021923

Organism: Homo sapiens
Source: miEAA, NPInter precursor

microRNAs (2):
hsa-mir-107, hsa-mir-6838
